GO term: detection of gravity
Species: Danio rerio
Database: Gene Ontology annotations
Description: The series of events in which a gravitational stimulus is received and converted into a molecular signal.
Identifier: GO:0009590
Parent terms: is a detection of external stimulus; is a detection of abiotic stimulus; is a response to gravity
Aspect: biological process
Evidence codes: IMP mutant phenotype

Genes annotated directly (1):
- stm (starmaker): acts upstream of or within, IMP PMID:14551434
